Organism: Homo sapiens
Source: Harmonizome dataset CTD Gene-Disease Associations
Set type: disease
Association: gene-disease associations by manual literature curation
Measurement: association by literature curation

Genes (172):
IL4, GSTP1, TP53, CAT, IL6, TNF, IL10, IL1B, GSTM1, S100A4, SOD1, SOD2, CASP3, ADRB2, CYP1A2, FOS, GADD45A, MYC, SIRPA, IFNG, NOS2, CSF2, BAX, CKMT2, IL13,
AR, ACHE, GSTT1, HLA-DMA, CCN2, BCL2, PLA2G7, HMOX1, CXCL3, PCNA, CCL3, NTRK3, HYDIN, MT3, FAM221A, CASP1, MT2A, LAIR1, JUN, IL7, GADD45G, LILRB4, AHRR, VCAM1, OGG1,
TNFAIP3, ALDH1A3, ICAM1, FSTL5, NFAM1, EPX, ANXA5, GCLC, TLR2, CASP9, NFE2L2, CYP1A1, ALB, CXCL8, GCLM, NFKBIA, CARD8, UCP1, CTSB, NRN1, ABCA5, PTGS2, SCARB1, CD44, SLC22A3,
GSR, PTPRG, CXCL2, KIR3DX1, NR4A1, ANKRD20A11P, IL34, ZNF503, HSPD1, CCL4, GAD1, TMEM59L, ARG2, PRDX6, CRP, CD72, CCL11, HSPE1, INHA, HSPA8, SRGN, BTG4, AKT1, PLS3, SSTR2,
CYP2E1, CDKN1A, RYR2, S100A9, STING1, CEBPB, SELP, CCL20, CCL2, DUSP1, HSD17B3, FAS, GRIN1, SFRP2, MMP9, P2RY4, ZNF285, PTGER2, ANXA2, NQO1, CD47, GALNT6, PTGS1, ERBIN, GRIK3,
CD22, BAK1, DUSP4, SYP, OBP2B, TTR, SSX4, USP51, TRIB3, MAPK8, BTG2, GPX1, VWF, MAPK1, SNRPN, TMEM176A, CCL5, UGT1A6, CYP1B1, MPRIP, GRIA1, HEPACAM2, ZNF702P, ZNF583, CENPF,
UHRF1, BEX2, RFTN1, RGS17, GSTM5, DHX58, GJB2, GJC1, PIP4K2A, GEMIN4, DUSP5, CD86, DKK1, TIMP4, GRM2, MIR7-3HG, CCDC74B, GCNT3, FLRT2, TIE1, TLE4, SERPINA3

Gene list: Respiratory Sounds
Link: http://ctdbase.org/detail.go?type=disease&acc=MESH:D012135
